Organism: Homo sapiens
Source: CellMarker 2.0
Tissue: Hippocampus
Condition: normal

Marker genes (1):
- HMGB2 (high mobility group box 2): experiment (PMID 28771884)

Cell type: Neural stem cell, Hippocampus
Cell Ontology: CL:0000047
Papers: HMGB2 expression is associated with transition from a quiescent to an activated state of adult neural stem cells. Developmental dynamics : an official publication of the American Association of 2017 (PMID 28771884)
